microRNA set: UAAAGCU
Species: Rattus norvegicus
Database: miEAA, miRBase Seed family mature

microRNAs (1):
rno-miR-9a-3p
